# GPAT4

Organism: Homo sapiens
Source: miEAA, NPInter mature

microRNAs (2):
- hsa-miR-149-3p
- hsa-miR-1226-3p
